Organism: Rattus norvegicus
Source: Rat Genome Database disease ontology annotations
Evidence codes: ISO sequence orthology

Genes annotated directly (1):
- Kcnq1 (potassium voltage-gated channel subfamily Q member 1): ISO from CTD; ISO from ClinVar PMID:10560595 | susceptibility, ISO from OMIM

Disease: Short QT Syndrome 2
Identifier: DOID:9001050
Synonyms: KCNQ1-related short QT syndrome; SHORT QT SYNDROME TYPE 2; SQT2
Parent terms: is a short QT syndrome; is a congenital heart disease
